# NTN1

Organism: Homo sapiens
Source: miEAA, miRTarBase mature

microRNAs (32):
- hsa-miR-6805-5p
- hsa-miR-4510
- hsa-miR-148b-3p
- hsa-miR-4779
- hsa-miR-6130
- hsa-miR-6133
- hsa-miR-6769a-3p
- hsa-miR-6780b-5p
- hsa-miR-1296-5p
- hsa-miR-4749-3p
- hsa-miR-519b-3p
- hsa-miR-1321
- hsa-miR-4271
- hsa-miR-4739
- hsa-miR-519a-3p
- hsa-miR-6783-5p
- hsa-miR-765
- hsa-miR-6129
- hsa-miR-4756-5p
- hsa-miR-324-3p
- hsa-miR-486-3p
- hsa-miR-423-3p
- hsa-miR-361-3p
- hsa-miR-6873-5p
- hsa-miR-4725-3p
- hsa-miR-6127
- hsa-miR-6887-3p
- hsa-miR-519c-3p
- hsa-miR-2467-3p
- hsa-miR-7106-5p
- hsa-miR-1913
- hsa-miR-4313
